neurodevelopmental disorder with seizures, spastic tetraparesis, and vision impairment
Xenopus tropicalis, Alliance of Genome Resources disease annotations

An autosomal recessive intellectual developmental disorder characterized by severe intellectual disability, spastic tetraparesis, reduced vision, and epilepsy, associated with severe hydrocephalus, corpus callosum agenesis/hypoplasia, mild ventricular dilation, optic nerve hypoplasia, and white matter reduction that has material basis in homozygous or compound heterozygous mutation in the FSD1L gene on chromosome 9q31.

Identifier: DOID:0070818
Synonyms: NEDSTV
Parent terms: is a autosomal recessive intellectual developmental disorder; is a epilepsy; is a Vision Disorders; is a Developmental Disabilities
Evidence codes: IEA electronic annotation

Associated genes (1):
- fsd1l (fibronectin type III and SPRY domain containing 1-like): implicated via orthology, IEA based on FSD1L (Hsa)
